Organism: Homo sapiens
Source: GenCC gene-disease validity submissions

Genes (1):
- HSPB8 (heat shock protein family B (small) member 8): supportive (autosomal dominant, Orphanet) PMID:26718575

Disease: autosomal dominant distal axonal motor neuropathy-myofibrillar myopathy syndrome
Identifier: MONDO:0018773
